Disease: cerebrotendinous xanthomatosis
Species: Xenopus tropicalis
Database: Alliance of Genome Resources disease annotations
Description: A xanthomatosis that is characterized by a deficiency in the production of the bile acid, chenodeoxycholic acid that has material basis in homozygous or compound heterozygous mutation in the CYP27A1 gene, which encodes sterol 27-hydroxylase, on chromosome 2q35.
Identifier: DOID:4810
Synonyms: cerebral cholesterinoses; cerebral cholesterinosis; cerebrotendinous xanthomatoses; cholestanol storage disease; CTX; Van Bogaert Scherer Epstein disease
Parent terms: is a lipid metabolism disorder; is a xanthomatosis
Evidence codes: IEA electronic annotation

Associated genes (3):
- cyp27a1 (cytochrome P450 family 27 subfamily A member 1 gene 1): implicated via orthology, IEA based on CYP27A1 (Hsa)
- cyp27a1.2 (cytochrome P450 family 27 subfamily A member 1 gene 2): implicated via orthology, IEA based on CYP27A1 (Hsa)
- cyp27a1.3 (cytochrome P450 family 27 subfamily A member 1 gene 3): implicated via orthology, IEA based on CYP27A1 (Hsa)
